cardiac atrium formation
Homo sapiens, Gene Ontology annotations

The developmental process pertaining to the initial formation of a cardiac atrium from unspecified parts. A cardiac atrium receives blood from a vein and pumps it to a cardiac ventricle.

Identifier: GO:0003210
Parent terms: is a cardiac chamber formation; part of cardiac atrium morphogenesis
Aspect: biological process
Evidence codes: IEA electronic annotation; IMP mutant phenotype; ISS sequence or structural similarity

Genes annotated directly (2):
- BMP2 (bone morphogenetic protein 2): involved in, ISS; IEA
- MESP1 (mesoderm posterior bHLH transcription factor 1): involved in, IMP PMID:18297060
